Set: Calcium Ion Transmembrane Transport (GO:0070588)
Species: Homo sapiens
Database: Enrichr library GO Biological Process 2026
Set type: genes annotated to a Gene Ontology biological process
Resource: http://www.geneontology.org/

Genes (93):
ANO6, ASPH, ATP2A1, ATP2A2, ATP2A3, ATP2B1, ATP2B3, ATP2B4, ATP2C1, ATP2C2, CACNA1A, CACNA1C, CACNA1D, CACNA1G, CACNA1S, CACNA2D1, CACNA2D2, CACNA2D3, CACNA2D4, CACNB1, CACNB2, CACNB3, CACNB4, CACNG1, GAS6,
GHITM, GRIN1, GRIN2A, GRIN2B, GRIN2C, GRIN2D, ITGAV, LETM1, LETM2, MCOLN1, MCOLN2, MCOLN3, MCU, MCUB, MCUR1, MICU1, MICU2, NALCN, ORAI1, P2RX1, P2RX2, P2RX3, P2RX4, P2RX5, P2RX6,
P2RX7, PKD1, PKD1L3, PKD2, PMPCB, RYR1, RYR3, SLC24A1, SLC24A2, SLC24A3, SLC24A4, SLC24A5, SLC25A23, SLC35G1, SLC8A1, SLC8A2, SLC8A3, SLC8B1, SMDT1, TMCO1, TMEM165, TRPA1, TRPC1, TRPC3, TRPC4,
TRPC4AP, TRPC5, TRPC6, TRPC7, TRPM1, TRPM2, TRPM3, TRPM4, TRPM5, TRPM6, TRPM7, TRPM8, TRPV1, TRPV2, TRPV3, TRPV4, TRPV5, TRPV6
